Organism: Homo sapiens
Source: Enrichr library BioPlex 2017
Set type: proteins that physically interact with the named protein or belong to its complex
Resource: http://bioplex.hms.harvard.edu/

Genes (13):
- TTC4 (tetratricopeptide repeat domain 4)
- PMF1 (polyamine modulated factor 1)
- SYNC (syncoilin, intermediate filament protein)
- TCP10L (t-complex 10 like)
- AIMP1 (aminoacyl tRNA synthetase complex interacting multifunctional protein 1)
- WASHC3 (WASH complex subunit 3)
- EXOC3 (exocyst complex component 3)
- CCDC107 (coiled-coil domain containing 107)
- SSC5D (scavenger receptor cysteine rich family member with 5 domains)
- CCDC136 (coiled-coil domain containing 136)
- MLLT6 (MLLT6, PHD finger containing)
- ADCYAP1 (adenylate cyclase activating polypeptide 1)
- PSMC5 (proteasome 26S subunit, ATPase 5)

Gene list: GCC2
